Organism: Homo sapiens
Source: Probes & Drugs

Targets (4):
- AURKA (aurora kinase A): biochemical pActivity 6.86
- GRK2 (G protein-coupled receptor kinase 2): biochemical pActivity 7.72
- ROCK1 (Rho associated coiled-coil containing protein kinase 1): biochemical pActivity 5.9
- RPS6KA1 (ribosomal protein S6 kinase A1): biochemical pActivity 5.5

Compound: GRK2 Inhibitor 2
